Organism: Homo sapiens
Source: CellMarker 2.0
Tissue: Liver
Condition: Hepatocellular Carcinoma

Marker genes (8):
- HAPLN1 (hyaluronan and proteoglycan link protein 1): experiment (PMID 30837223)
- IHH (Indian hedgehog signaling molecule): experiment (PMID 30837223)
- LFNG (LFNG O-fucosylpeptide 3-beta-N-acetylglucosaminyltransferase): experiment (PMID 30837223)
- IGFBP5 (insulin like growth factor binding protein 5): experiment (PMID 30837223)
- CD44 (CD44 molecule (IN blood group)): experiment (PMID 30837223)
- LGR5 (leucine rich repeat containing G protein-coupled receptor 5): experiment (PMID 30837223)
- HNF1B (HNF1 homeobox B): experiment (PMID 30837223)
- Keratin-19: experiment (PMID 28783171)

Cell type: Progenitor cell, Liver, Hepatocellular Carcinoma
Papers: The PDGFRalpha-laminin B1-keratin 19 cascade drives tumor progression at the invasive front of human hepatocellular carcinoma. Oncogene 2017 (PMID 28783171) | Retrodifferentiation of Human Tumor Hepatocytes to Stem Cells Leads to Metabolic Reprogramming and Chemoresistance. Cancer research 2019 (PMID 30837223)
